# NONHSAG027469

Organism: Homo sapiens
Source: miEAA, NPInter mature

microRNAs (20):
hsa-miR-96-5p, hsa-miR-892c-3p, hsa-miR-335-3p, hsa-miR-134-5p, hsa-miR-374b-3p, hsa-miR-4500, hsa-miR-190a-5p, hsa-miR-33b-3p, hsa-miR-30b-3p, hsa-miR-379-3p, hsa-miR-4676-3p, hsa-miR-760, hsa-miR-1251-5p, hsa-miR-374a-3p, hsa-miR-33a-3p, hsa-miR-31-5p, hsa-miR-410-3p, hsa-miR-670-5p, hsa-miR-182-3p, hsa-miR-4458
